Curated gene-disease associations, Comparative Toxicogenomics Database
Organism: Homo sapiens

KBG syndrome: ANKRD11 (OMIM 148050)
KEPPEN-LUBINSKY SYNDROME: KCNJ6 (OMIM 614098)
KERATOSIS PILARIS ATROPHICANS: LRP1 (OMIM 604093)
KLIPPEL-FEIL SYNDROME 3, AUTOSOMAL DOMINANT: GDF3 (OMIM 613702)
KLIPPEL-FEIL SYNDROME 4, AUTOSOMAL RECESSIVE, WITH NEMALINE MYOPATHY AND FACIAL DYSMORPHISM: MYO18B (OMIM 616549)
KOSAKI OVERGROWTH SYNDROME: PDGFRB (OMIM 616592)
Kabuki syndrome: KDM6A (OMIM 147920, 300867); KMT2D (PMID 20711175)
Kahrizi Syndrome: SRD5A3 (OMIM 612713)
Kallikrein, Decreased Urinary Activity of: KLK1 (OMIM 615953)
Kaufman oculocerebrofacial syndrome: UBE3B (PMID 28003368)
Kearns-Sayre Syndrome: IL1A (PMID 7979221); IL1B (PMID 7979221)
Kenny-Caffey syndrome, Type 1: TBCE (OMIM 244460)
Kenny-Caffey syndrome, type 2: FAM111A (OMIM 127000); TBCE (PMID 12389028)
Keratitis: CXCL8 (PMID 23661603); GJB2 (PMID 16172043); TLR2 (PMID 23661603)
Keratitis, Ichthyosis, and Deafness (KID) Syndrome: GJB2 (OMIM 148210)
Keratitis, hereditary: PAX6 (OMIM 148190)
Keratoacanthoma familial: TGFBR1 (PMID 21358634)
Keratoconus: FNDC3B (PMID 23291589); FOXO1 (PMID 23291589); VSX1 (PMID 11978762, 15623752)
Keratoconus 1: VSX1 (OMIM 148300)
Keratoderma, Palmoplantar: AAGAB (PMID 23064416); GJB2 (PMID 16172043); SLURP1 (PMID 25168896)
Keratoderma, Palmoplantar, Epidermolytic: KRT9 (OMIM 144200)
Keratolytic winter erythema: CTSB (OMIM 148370)
Keratomalacia: RBP4 (PMID 9888420)
Keratosis Follicularis Spinulosa Decalvans, X-Linked: MBTPS2 (OMIM 308800)
Keratosis Linearis with Ichthyosis Congenita and Sclerosing Keratoderma: POMP (OMIM 601952)
Keratosis Palmoplantaris Striata II: DSP (OMIM 612908)
Keratosis palmoplantaris papulosa: AAGAB (OMIM 148600)
Keratosis palmoplantaris striata 1: DSG1 (OMIM 148700)
Keratosis palmoplantaris striata 3: KRT1 (OMIM 607654)
Keratosis palmoplantaris with esophageal cancer: RHBDF2 (OMIM 148500)
Keratosis palmoplantaris with periodontopathia and onychogryposis: CTSC (PMID 10662807)
Keratosis, Seborrheic: PIK3CA (OMIM 182000)
Kernicterus: UGT1A1 (PMID 20194756, 28167773)
Ketosis: INS1 (PMID 29420703)
Keutel syndrome: MGP (PMID 21705322)
Kleefstra Syndrome: EHMT1 (OMIM 610253)
Klippel Feil syndrome dominant type: GDF6 (OMIM 118100)
Klippel Feil syndrome recessive type: MEOX1 (OMIM 214300)
Klippel-Feil Syndrome: GDF6 (PMID 18425797)
Kniest dysplasia: COL2A1 (PMID 11297324)
